Organism: Mus musculus
Source: miEAA, NPInter mature

microRNAs (7):
mmu-miR-134-5p, mmu-miR-1962, mmu-miR-379-5p, mmu-miR-411-3p, mmu-miR-485-5p, mmu-miR-6386, mmu-miR-665-3p

microRNA set: NONMMUG011999
